Organism: Candida albicans SC5314
Source: Gene Ontology annotations
Aspect: biological process
Evidence codes: IBA biological aspect of ancestor; IEA electronic annotation

Genes annotated directly (2):
- SNZ1: involved in, IBA
- PDX3 (pyridoxamine-phosphate oxidase): acts upstream of or within, IEA

GO term: pyridoxine biosynthetic process
The chemical reactions and pathways resulting in the formation of pyridoxine, 2-methyl-3-hydroxy-4,5-bis(hydroxymethyl)pyridine, one of the vitamin B6 compounds.
Identifier: GO:0008615
Synonyms: pyridoxine anabolism; pyridoxine biosynthesis; pyridoxine formation; pyridoxine synthesis
Parent terms: is a pyridoxine metabolic process; is a vitamin B6 biosynthetic process
